Organism: Caenorhabditis elegans
Source: WormEnrichr
Each entry lists genes associated with an anatomical structure.

ABplpaaa(WBbt:0006315): ten-1, elt-6, pes-1, cnd-1, egl-18
ABalpapaa(WBbt:0006386): pha-4, elt-6, pes-1, cnd-1, egl-18
dorsal uterine cell(WBbt:0006782): pat-3, vab-23, cog-1, lin-26, egl-17
uv3(WBbt:0006793): nhr-40, nud-1, nck-1, mua-6, sek-1, cog-1, lim-6
AWC-OFF(WBbt:0005833): srsx-3, die-1, srt-45, srt-47, mir-71
R5 hyp(WBbt:0004793): plx-1, lin-29, eff-1, mab-20, dpy-11
set precursor(WBbt:0008353): plx-1, lin-29, eff-1, mab-20, dpy-11
R4 hyp(WBbt:0004794): plx-1, lin-29, eff-1, mab-20, dpy-11
R3 hyp(WBbt:0004795): plx-1, lin-29, eff-1, mab-20, dpy-11
R2 hyp(WBbt:0004796): plx-1, lin-29, eff-1, mab-20, dpy-11
R1 hyp(WBbt:0004807): plx-1, lin-29, eff-1, mab-20, dpy-11
IL sheath cell(WBbt:0008412): dpy-14, nhr-67, lin-29, ptr-10, inx-13
B.a(WBbt:0006985): vab-3, mig-5, mab-9, lin-17, lin-29, egl-5
B.p(WBbt:0006986): mig-5, mab-9, lin-17, lin-29, egl-5
vulval cell(WBbt:0004436): W05B10.4, perm-5, R12E2.7, mab-5, egl-17
vulval cell(WBbt:0004447): W05B10.4, perm-5, R12E2.7, mab-5, egl-17
vulval cell(WBbt:0004478): W05B10.4, perm-5, R12E2.7, B0034.1, egl-17
vulval cell(WBbt:0004479): W05B10.4, perm-5, R12E2.7, B0034.1, egl-17
P9/10R(WBbt:0004411): ten-1, vab-1, elt-6, plx-2, baz-2, egl-18
P9/10L(WBbt:0004412): ten-1, pax-3, vab-1, elt-6, plx-2, baz-2, egl-18
ABaraapa(WBbt:0005853): ref-1, pha-4, elt-6, pes-1, egl-18
ABaraaap(WBbt:0005861): ref-1, pha-4, elt-6, pes-1, egl-18
MSpaap(WBbt:0005878): med-1, pha-4, egl-43, elt-6, egl-18
MSaaaa(WBbt:0005894): med-1, pha-4, egl-43, elt-6, egl-18
MSapa(WBbt:0005898): med-1, pha-4, elt-6, lag-2, egl-18
ABplaaa(WBbt:0005905): ten-1, elt-6, pes-1, lin-12, egl-18
MSpaaa(WBbt:0005933): med-1, pha-4, egl-43, elt-6, egl-18
ABplpppppp(WBbt:0005960): ten-1, elt-6, mab-5, pal-1, egl-18
ABprppppp(WBbt:0005983): ten-1, elt-6, mab-5, pal-1, egl-18
ABaraapap(WBbt:0006006): ref-1, pha-4, elt-6, pes-1, egl-18
ABprpapaap(WBbt:0006010): ten-1, hlh-2, hlh-16, elt-6, sys-1, egl-18
ABplapapaa(WBbt:0006017): ten-1, vab-1, vab-15, elt-6, plx-2, egl-18
MSpap(WBbt:0006034): med-1, pha-4, elt-6, gsr-1, egl-18
MSapp(WBbt:0006036): med-1, pha-4, elt-6, lag-2, egl-18
ABaraappp(WBbt:0006064): ref-1, pha-4, elt-6, pes-1, egl-18
ABaraaaaa(WBbt:0006135): ref-1, pha-4, elt-6, pes-1, egl-18
ABprpppppaa(WBbt:0006138): ten-1, pha-4, elt-6, pal-1, egl-18
body wall muscle cell from AB lineage(WBbt:0006805): ten-1, pha-4, elt-6, pal-1, egl-18
ABaraapp(WBbt:0006153): ref-1, pha-4, elt-6, pes-1, egl-18
MSaaap(WBbt:0006160): med-1, pha-4, egl-43, elt-6, egl-18

Collection: Anatomic Associations WormBase 2018
